Compounds and their targets, Probes & Drugs
Organism: Homo sapiens

PMID29671355-Compound-47d: HDAC4 (biochemical pActivity 7.4; cellular pActivity 6.55)
PD129265: HDAC4 (biochemical pActivity 7.52); HDAC6 (biochemical pActivity 6.57; cellular pActivity 6.19); HDAC1 (biochemical pActivity 5.59; cellular pActivity 5.05)
PMID29671355-Compound-47b: HDAC4 (biochemical pActivity 7.7; cellular pActivity 6.89)
PMID29671355-Compound-70: HDAC4 (biochemical pActivity 8.52)
PD081531: HDAC4 (cellular pActivity 6.0); HDAC1 (biochemical pActivity 7.05; cellular pActivity 6.0)
PD127916: HDAC4 (cellular pActivity 7.47)
Cyclo(-L-Am7(S2Py)-L-A1in-L-Ala-D-Pro-): HDAC4 (cellular pActivity 7.6); HDAC6 (cellular pActivity 7.48); HDAC1 (cellular pActivity 7.44)
PD184734: HDAC4 (cellular pActivity 8.66); HDAC6 (cellular pActivity 7.25); HDAC1 (cellular pActivity 8.43)
Cyclo(-L-Am7(S2Py)-A2in-L-Ala-D-Pro-): HDAC4 (cellular pActivity 8.8); HDAC6 (cellular pActivity 8.06); HDAC1 (cellular pActivity 8.7)
TASQUINIMOD: HDAC4 (inhibitor; biochemical pActivity 7.76); S100A9 (modulator)
PD180102: HDAC5 (biochemical pActivity 7.05); HDAC4 (biochemical pActivity 6.16); HDAC7 (biochemical pActivity 6.36)
HDAC6 PROTAC 15: HDAC6 (binding agent; biochemical pActivity 8.75)
N-hydroxy-3-(naphthalen-1-yl)acrylamide: HDAC6 (biochemical pActivity 4.09); HDAC8 (biochemical pActivity 6.16)
PD134557: HDAC6 (biochemical pActivity 4.13); HSP90AA1 (biochemical pActivity 7.07); HDAC8 (biochemical pActivity 5.81)
PD215300: HDAC6 (biochemical pActivity 4.76); HDAC1 (biochemical pActivity 4.79); HDAC8 (biochemical pActivity 6.6; cellular pActivity 6.6)
PD217555: HDAC6 (biochemical pActivity 5.32; cellular pActivity 5.32); HDAC4 (biochemical pActivity 6.85; cellular pActivity 6.85)
VLX-600: HDAC6 (biochemical pActivity 5.43)
PD063296: HDAC6 (biochemical pActivity 5.55)
MC1568: HDAC6 (biochemical pActivity 5.6); HDAC8 (biochemical pActivity 4.74); HDAC11 (biochemical pActivity 4.67)
(±)-CPSI 1306: HDAC6 (biochemical pActivity 5.62)
ENSULIZOLE: HDAC6 (biochemical pActivity 5.63)
PD217373: HDAC6 (biochemical pActivity 5.64; cellular pActivity 5.46)
KS176: HDAC6 (biochemical pActivity 5.65); ABCG2 (inhibitor; cellular pActivity 6.23)
NILTUBACIN: HDAC6 (biochemical pActivity 5.66); HDAC8 (biochemical pActivity 6.12)
RLX: HDAC6 (biochemical pActivity 5.72)
Atglistatin: HDAC6 (biochemical pActivity 5.79); PNPLA2 (inhibitor; biochemical pActivity 6.15; cellular pActivity 6.16)
N-phenyl-6-(sulfamoylamino)hexanamide: HDAC6 (biochemical pActivity 5.82)
Pifithrin-beta: HDAC6 (biochemical pActivity 5.95)
LM 1554: HDAC6 (biochemical pActivity 5.96)
PD187002: HDAC6 (biochemical pActivity 5.96)
Chlamydocin: HDAC6 (biochemical pActivity 5.96); HDAC1 (biochemical pActivity 5.96)
CGS-9896: HDAC6 (biochemical pActivity 5.97)
PD082745: HDAC6 (biochemical pActivity 6.03); HDAC1 (biochemical pActivity 7.68)
JSH-23: HDAC6 (biochemical pActivity 6.08)
FR-901228: HDAC6 (biochemical pActivity 6.1); HDAC1 (biochemical pActivity 8.4)
ZOLIMIDINE: HDAC6 (biochemical pActivity 6.11)
TCN 238: HDAC6 (biochemical pActivity 6.11); GRM4 (allosteric modulator; biochemical pActivity 6.0; cellular pActivity 6.0)
PD187036: HDAC6 (biochemical pActivity 6.15)
GLYCITEIN: HDAC6 (biochemical pActivity 6.17)
PD243132: HDAC6 (biochemical pActivity 6.17); HDAC8 (biochemical pActivity 5.43)
